Organism: Homo sapiens
Source: Harmonizome dataset GO Biological Process Annotations 2015
Set type: biological process

Genes (8):
ALDH6A1, CRMP1, DPYD, DPYS, DPYSL2, DPYSL3, DPYSL4, DPYSL5

Gene set: pyrimidine nucleobase catabolic process
The chemical reactions and pathways resulting in the breakdown of pyrimidine nucleobases, 1,3-diazine, organic nitrogenous bases. (Gene Ontology, GO_0006208)
Link: http://amigo.geneontology.org/amigo/term/GO:0006208
